GO term: magnesium ion transport
Species: Saccharomyces cerevisiae S288C
Database: Gene Ontology annotations
Description: The directed movement of magnesium (Mg) ions into, out of or within a cell, or between cells, by means of some agent such as a transporter or pore.
Identifier: GO:0015693
Parent terms: is a metal ion transport
Child terms with annotated genes: magnesium ion transmembrane transport (6)
Aspect: biological process
Evidence codes: IDA direct assay; IEA electronic annotation

Genes annotated directly (3):
- ALR1 (Mg(2+) transporter ALR1): involved in, IDA PMID:12167543; IEA
- ALR2 (putative Mg(2+) transporter ALR2): involved in, IDA PMID:12167543; IEA
- MME1 (Mme1p): involved in, IDA PMID:25585246

Further genes annotated to more specific terms (3):
- MFM1 (Mfm1p)
- MNR2 (putative Mg(2+) transporter MNR2)
- MRS2 (Mrs2p)
